microRNA set: Golgi organization (GO:0007030)
Species: Homo sapiens
Database: miEAA, GO Annotations indirect mature

microRNAs (1424):
hsa-miR-3136-3p, hsa-miR-4671-3p, hsa-miR-6784-3p, hsa-miR-6795-5p, hsa-miR-6856-5p, hsa-miR-4433a-3p, hsa-miR-557, hsa-miR-4430, hsa-miR-4252, hsa-miR-122-5p, hsa-miR-192-5p, hsa-miR-9-5p, hsa-miR-4501, hsa-miR-27a-3p, hsa-miR-452-5p, hsa-miR-130b-5p, hsa-miR-4690-5p, hsa-miR-4267, hsa-miR-6871-5p, hsa-miR-326, hsa-miR-4701-5p, hsa-miR-6816-5p, hsa-miR-1287-5p, hsa-miR-5692b, hsa-miR-3664-5p,
hsa-miR-10a-5p, hsa-miR-4659b-3p, hsa-miR-6734-3p, hsa-miR-3194-5p, hsa-miR-4524a-5p, hsa-miR-4632-5p, hsa-miR-5694, hsa-miR-15a-3p, hsa-miR-4675, hsa-miR-675-3p, hsa-miR-3158-3p, hsa-miR-942-3p, hsa-miR-6883-5p, hsa-miR-215-3p, hsa-miR-1273h-5p, hsa-miR-196a-5p, hsa-miR-4712-5p, hsa-miR-874-3p, hsa-let-7d-5p, hsa-miR-6831-5p, hsa-miR-548l, hsa-miR-7155-3p, hsa-miR-6810-5p, hsa-miR-155-5p, hsa-miR-181a-5p,
hsa-miR-7156-5p, hsa-miR-552-3p, hsa-miR-454-5p, hsa-miR-3189-3p, hsa-miR-122b-3p, hsa-miR-130a-3p, hsa-miR-6879-5p, hsa-miR-7976, hsa-miR-6882-5p, hsa-miR-941, hsa-miR-4685-5p, hsa-let-7a-3p, hsa-miR-2110, hsa-miR-4732-3p, hsa-miR-148a-3p, hsa-miR-6778-3p, hsa-miR-6832-3p, hsa-miR-6870-3p, hsa-miR-7847-3p, hsa-miR-6871-3p, hsa-miR-593-3p, hsa-miR-3613-5p, hsa-miR-3124-3p, hsa-miR-362-3p, hsa-miR-4713-3p,
hsa-miR-4772-5p, hsa-miR-6727-5p, hsa-miR-505-3p, hsa-let-7f-1-3p, hsa-miR-4421, hsa-miR-4448, hsa-miR-1321, hsa-miR-3153, hsa-miR-4662a-3p, hsa-miR-4714-5p, hsa-miR-3662, hsa-miR-5580-5p, hsa-miR-1294, hsa-miR-6761-5p, hsa-miR-6845-5p, hsa-miR-1306-5p, hsa-miR-548g-3p, hsa-miR-6722-3p, hsa-miR-6732-5p, hsa-miR-4709-5p, hsa-miR-195-5p, hsa-miR-1468-3p, hsa-miR-6795-3p, hsa-miR-6737-5p, hsa-miR-6515-5p,
hsa-miR-19a-3p, hsa-miR-4502, hsa-miR-6086, hsa-miR-4672, hsa-miR-2681-3p, hsa-miR-3190-5p, hsa-miR-4659a-3p, hsa-miR-936, hsa-miR-548as-3p, hsa-miR-578, hsa-miR-208a-5p, hsa-miR-506-3p, hsa-miR-1184, hsa-miR-5590-5p, hsa-miR-4457, hsa-miR-302a-3p, hsa-miR-583, hsa-miR-548z, hsa-miR-3180, hsa-miR-4514, hsa-miR-4427, hsa-miR-302c-5p, hsa-miR-3202, hsa-miR-3613-3p, hsa-miR-3912-5p,
hsa-miR-1277-5p, hsa-miR-5586-3p, hsa-miR-497-5p, hsa-miR-6716-5p, hsa-miR-6842-5p, hsa-miR-759, hsa-miR-6808-3p, hsa-miR-30c-5p, hsa-miR-5584-5p, hsa-miR-6749-3p, hsa-miR-203a-3p, hsa-miR-106a-3p, hsa-miR-4313, hsa-miR-4684-5p, hsa-miR-134-5p, hsa-miR-6837-3p, hsa-miR-190b-5p, hsa-miR-302f, hsa-miR-7843-3p, hsa-miR-1233-3p, hsa-miR-6133, hsa-miR-34b-3p, hsa-miR-15b-5p, hsa-miR-483-3p, hsa-miR-330-5p,
hsa-miR-3978, hsa-miR-412-5p, hsa-miR-6771-3p, hsa-miR-4711-5p, hsa-miR-4498, hsa-miR-4330, hsa-miR-4527, hsa-miR-6890-3p, hsa-miR-485-5p, hsa-miR-6763-5p, hsa-miR-802, hsa-miR-588, hsa-miR-153-5p, hsa-miR-3183, hsa-miR-1283, hsa-miR-526b-5p, hsa-miR-323a-5p, hsa-miR-7853-5p, hsa-miR-650, hsa-miR-30b-3p, hsa-miR-551b-5p, hsa-miR-4692, hsa-miR-6883-3p, hsa-miR-516a-3p, hsa-miR-648,
hsa-miR-9500, hsa-miR-6869-5p, hsa-miR-4425, hsa-miR-4649-3p, hsa-miR-3619-5p, hsa-miR-451a, hsa-miR-146b-5p, hsa-miR-5787, hsa-miR-6827-3p, hsa-miR-517-5p, hsa-miR-1305, hsa-miR-181b-5p, hsa-miR-3680-3p, hsa-miR-4778-3p, hsa-miR-383-5p, hsa-miR-582-5p, hsa-miR-3689d, hsa-miR-4786-5p, hsa-miR-5584-3p, hsa-miR-6503-5p, hsa-miR-488-3p, hsa-miR-8061, hsa-miR-1226-3p, hsa-miR-7850-5p, hsa-miR-3649,
hsa-miR-302d-3p, hsa-miR-4789-3p, hsa-miR-520f-5p, hsa-miR-340-3p, hsa-miR-6807-5p, hsa-miR-5680, hsa-miR-4449, hsa-miR-1229-3p, hsa-miR-1243, hsa-miR-329-5p, hsa-miR-4802-3p, hsa-miR-548az-5p, hsa-miR-29a-3p, hsa-miR-937-5p, hsa-miR-4803, hsa-miR-6780b-3p, hsa-miR-3609, hsa-miR-3157-3p, hsa-miR-144-3p, hsa-miR-6760-5p, hsa-miR-4639-3p, hsa-miR-4536-5p, hsa-miR-548o-3p, hsa-miR-519c-5p, hsa-miR-361-3p,
hsa-miR-6765-3p, hsa-miR-3681-3p, hsa-miR-329-3p, hsa-miR-4458, hsa-miR-652-5p, hsa-miR-3065-3p, hsa-miR-6873-3p, hsa-miR-7159-5p, hsa-miR-7151-3p, hsa-miR-17-5p, hsa-miR-6739-5p, hsa-miR-324-3p, hsa-miR-7107-5p, hsa-miR-651-3p, hsa-miR-18a-3p, hsa-miR-4488, hsa-miR-5100, hsa-miR-3937, hsa-miR-485-3p, hsa-miR-3187-3p, hsa-miR-452-3p, hsa-miR-328-3p, hsa-miR-32-5p, hsa-miR-4505, hsa-miR-1913,
hsa-miR-487b-5p, hsa-miR-579-3p, hsa-miR-466, hsa-miR-8087, hsa-miR-5698, hsa-miR-642a-5p, hsa-miR-499b-5p, hsa-miR-5008-5p, hsa-miR-20b-5p, hsa-miR-301b-3p, hsa-miR-3667-3p, hsa-miR-106b-5p, hsa-miR-655-5p, hsa-miR-6724-5p, hsa-miR-4773, hsa-miR-601, hsa-miR-4491, hsa-miR-6799-3p, hsa-miR-1185-5p, hsa-let-7f-5p, hsa-miR-660-3p, hsa-miR-202-3p, hsa-miR-1976, hsa-miR-6840-3p, hsa-miR-3135b,
hsa-miR-4680-5p, hsa-miR-892c-3p, hsa-miR-5691, hsa-miR-526b-3p, hsa-miR-5000-3p, hsa-miR-889-3p, hsa-miR-3194-3p, hsa-miR-27b-3p, hsa-miR-7110-3p, hsa-miR-6887-3p, hsa-miR-6508-3p, hsa-miR-6754-5p, hsa-miR-103a-3p, hsa-miR-6507-5p, hsa-miR-513b-3p, hsa-miR-1179, hsa-miR-18b-3p, hsa-miR-541-5p, hsa-miR-4279, hsa-miR-4297, hsa-miR-6826-3p, hsa-miR-5681a, hsa-miR-1252-3p, hsa-miR-5695, hsa-miR-4667-3p,
hsa-miR-5192, hsa-miR-449b-5p, hsa-miR-4682, hsa-miR-6893-5p, hsa-miR-6808-5p, hsa-miR-6511b-3p, hsa-miR-372-5p, hsa-miR-3665, hsa-miR-4282, hsa-miR-4726-3p, hsa-miR-520c-3p, hsa-miR-511-3p, hsa-miR-4756-3p, hsa-miR-520c-5p, hsa-miR-875-5p, hsa-miR-6499-5p, hsa-miR-4663, hsa-miR-4676-5p, hsa-miR-320b, hsa-miR-526a-5p, hsa-miR-3116, hsa-let-7g-5p, hsa-miR-3160-5p, hsa-miR-645, hsa-miR-1269b,
hsa-miR-6767-3p, hsa-miR-4745-5p, hsa-miR-30e-3p, hsa-miR-548bb-3p, hsa-miR-3129-5p, hsa-miR-4700-3p, hsa-miR-4463, hsa-miR-4656, hsa-miR-593-5p, hsa-miR-4705, hsa-miR-93-3p, hsa-miR-548u, hsa-miR-3192-5p, hsa-miR-6819-5p, hsa-miR-331-3p, hsa-miR-4529-3p, hsa-miR-514b-5p, hsa-miR-4679, hsa-miR-612, hsa-miR-6829-3p, hsa-miR-105-5p, hsa-miR-4423-3p, hsa-miR-3714, hsa-miR-5093, hsa-miR-372-3p,
hsa-miR-1234-3p, hsa-miR-5688, hsa-miR-4472, hsa-miR-3148, hsa-miR-432-5p, hsa-miR-4699-3p, hsa-miR-519e-5p, hsa-miR-30b-5p, hsa-miR-3943, hsa-miR-6836-5p, hsa-miR-6769b-5p, hsa-miR-376c-5p, hsa-miR-548ac, hsa-miR-130b-3p, hsa-miR-875-3p, hsa-miR-1299, hsa-miR-10b-3p, hsa-miR-153-3p, hsa-miR-34c-5p, hsa-miR-324-5p, hsa-miR-5088-5p, hsa-miR-4764-5p, hsa-miR-375-3p, hsa-miR-146a-3p, hsa-miR-216b-5p,
hsa-miR-4298, hsa-miR-6797-5p, hsa-miR-548h-3p, hsa-miR-6804-3p, hsa-miR-6791-3p, hsa-miR-1307-3p, hsa-miR-1229-5p, hsa-miR-423-5p, hsa-miR-4750-3p, hsa-miR-3147, hsa-miR-369-3p, hsa-miR-1270, hsa-miR-7153-5p, hsa-miR-3120-3p, hsa-miR-1304-3p, hsa-miR-136-5p, hsa-miR-7162-5p, hsa-miR-4320, hsa-miR-676-3p, hsa-miR-4653-3p, hsa-miR-3187-5p, hsa-miR-518f-5p, hsa-miR-604, hsa-miR-5572, hsa-miR-296-5p,
hsa-miR-6079, hsa-miR-4673, hsa-miR-34b-5p, hsa-miR-128-1-5p, hsa-miR-608, hsa-miR-520e-3p, hsa-miR-523-5p, hsa-miR-4742-5p, hsa-miR-6773-3p, hsa-miR-6838-3p, hsa-miR-493-3p, hsa-miR-3914, hsa-miR-30e-5p, hsa-miR-6895-3p, hsa-miR-548b-3p, hsa-miR-7977, hsa-miR-5195-3p, hsa-miR-5010-3p, hsa-miR-4537, hsa-miR-4771, hsa-miR-6812-5p, hsa-miR-2467-3p, hsa-miR-376a-5p, hsa-miR-6499-3p, hsa-miR-4447,
hsa-miR-4314, hsa-miR-637, hsa-miR-384, hsa-miR-4723-3p, hsa-miR-4494, hsa-miR-6788-5p, hsa-miR-199a-3p, hsa-miR-3974, hsa-miR-4654, hsa-miR-6732-3p, hsa-miR-1178-3p, hsa-miR-8075, hsa-miR-770-5p, hsa-miR-744-5p, hsa-miR-571, hsa-miR-216a-3p, hsa-miR-6895-5p, hsa-miR-6845-3p, hsa-miR-185-5p, hsa-miR-4301, hsa-miR-664b-3p, hsa-miR-3185, hsa-miR-4778-5p, hsa-miR-602, hsa-miR-423-3p,
hsa-miR-6870-5p, hsa-miR-218-2-3p, hsa-miR-450b-5p, hsa-miR-215-5p, hsa-miR-1827, hsa-miR-4273, hsa-miR-758-5p, hsa-miR-5705, hsa-miR-508-5p, hsa-miR-4499, hsa-miR-1972, hsa-miR-7109-5p, hsa-miR-4315, hsa-miR-6834-5p, hsa-miR-4728-5p, hsa-miR-552-5p, hsa-miR-4739, hsa-miR-3130-5p, hsa-miR-377-3p, hsa-miR-548t-5p, hsa-miR-5689, hsa-miR-1244, hsa-miR-4441, hsa-miR-519d-5p, hsa-miR-5571-5p,
hsa-miR-4478, hsa-miR-4786-3p, hsa-miR-5189-5p, hsa-miR-3654, hsa-miR-340-5p, hsa-miR-597-3p, hsa-miR-371b-5p, hsa-miR-3163, hsa-miR-610, hsa-miR-22-3p, hsa-miR-193b-5p, hsa-miR-6130, hsa-miR-3652, hsa-miR-7-1-3p, hsa-miR-615-3p, hsa-miR-548d-3p, hsa-miR-4517, hsa-miR-6821-5p, hsa-miR-518d-5p, hsa-miR-6502-3p, hsa-miR-3119, hsa-miR-146b-3p, hsa-miR-21-3p, hsa-miR-7152-5p, hsa-miR-19b-3p,
hsa-miR-455-5p, hsa-miR-4474-3p, hsa-miR-500b-3p, hsa-miR-7112-3p, hsa-miR-7153-3p, hsa-miR-382-3p, hsa-miR-541-3p, hsa-miR-4455, hsa-miR-4799-5p, hsa-miR-222-3p, hsa-miR-3617-3p, hsa-miR-6891-3p, hsa-miR-6861-3p, hsa-miR-495-3p, hsa-miR-6823-5p, hsa-miR-1539, hsa-miR-6731-5p, hsa-miR-3679-3p, hsa-miR-1324, hsa-miR-6832-5p, hsa-miR-1587, hsa-miR-4761-5p, hsa-miR-3907, hsa-miR-545-5p, hsa-miR-148b-3p,
hsa-miR-766-5p, hsa-miR-6751-5p, hsa-miR-7156-3p, hsa-miR-374a-3p, hsa-miR-4436b-3p, hsa-miR-4520-2-3p, hsa-miR-656-5p, hsa-miR-16-5p, hsa-miR-125b-5p, hsa-miR-567, hsa-miR-1250-3p, hsa-miR-1285-3p, hsa-miR-543, hsa-miR-4779, hsa-miR-1273h-3p, hsa-miR-4753-3p, hsa-miR-302c-3p, hsa-miR-301a-3p, hsa-miR-1233-5p, hsa-miR-3622b-3p, hsa-miR-16-2-3p, hsa-miR-4645-5p, hsa-miR-4260, hsa-miR-548j-3p, hsa-miR-627-3p,
hsa-miR-6894-5p, hsa-miR-449a, hsa-miR-548f-5p, hsa-miR-3689b-3p, hsa-miR-2276-5p, hsa-miR-194-5p, hsa-miR-4659a-5p, hsa-miR-300, hsa-miR-522-5p, hsa-miR-548ah-5p, hsa-miR-4653-5p, hsa-miR-6806-5p, hsa-miR-548am-3p, hsa-miR-4733-5p, hsa-miR-6718-5p, hsa-miR-5187-3p, hsa-miR-676-5p, hsa-miR-4801, hsa-miR-5011-5p, hsa-miR-3141, hsa-miR-6735-5p, hsa-miR-4467, hsa-miR-1915-3p, hsa-miR-1910-3p, hsa-miR-887-5p,
hsa-miR-3924, hsa-miR-5706, hsa-miR-367-3p, hsa-miR-4747-3p, hsa-miR-6748-5p, hsa-miR-556-3p, hsa-miR-3176, hsa-miR-106a-5p, hsa-miR-193a-5p, hsa-miR-150-5p, hsa-miR-502-5p, hsa-miR-8065, hsa-miR-4303, hsa-miR-4690-3p, hsa-miR-4465, hsa-miR-520d-3p, hsa-miR-5571-3p, hsa-miR-555, hsa-miR-150-3p, hsa-miR-665, hsa-miR-3925-5p, hsa-miR-3646, hsa-miR-940, hsa-miR-3925-3p, hsa-miR-6769b-3p,
hsa-miR-8071, hsa-miR-448, hsa-miR-376c-3p, hsa-miR-4665-5p, hsa-miR-224-5p, hsa-miR-183-5p, hsa-miR-186-3p, hsa-miR-5190, hsa-miR-548aq-3p, hsa-miR-6892-3p, hsa-miR-1237-3p, hsa-miR-4254, hsa-miR-128-2-5p, hsa-miR-4445-5p, hsa-miR-4752, hsa-miR-4657, hsa-miR-510-3p, hsa-miR-548ae-3p, hsa-miR-125a-3p, hsa-miR-1908-5p, hsa-miR-6857-5p, hsa-miR-6865-3p, hsa-miR-1228-5p, hsa-miR-25-3p, hsa-miR-6785-5p,
hsa-miR-874-5p, hsa-miR-6817-3p, hsa-miR-376b-3p, hsa-miR-6127, hsa-miR-4468, hsa-miR-6776-5p, hsa-miR-6779-5p, hsa-miR-6787-3p, hsa-miR-4635, hsa-miR-451b, hsa-miR-6500-3p, hsa-let-7i-5p, hsa-miR-210-5p, hsa-miR-1288-5p, hsa-miR-592, hsa-miR-6770-5p, hsa-let-7e-5p, hsa-miR-449b-3p, hsa-miR-4781-3p, hsa-miR-627-5p, hsa-miR-378j, hsa-miR-4719, hsa-miR-203b-3p, hsa-miR-4446-5p, hsa-miR-20a-3p,
hsa-miR-378g, hsa-miR-5693, hsa-miR-132-3p, hsa-miR-6769a-5p, hsa-miR-371a-5p, hsa-miR-1225-3p, hsa-miR-4540, hsa-miR-622, hsa-miR-4769-3p, hsa-miR-4762-3p, hsa-miR-6835-5p, hsa-miR-188-3p, hsa-miR-4261, hsa-miR-4524b-5p, hsa-miR-6876-5p, hsa-miR-514a-5p, hsa-miR-519b-5p, hsa-miR-449c-5p, hsa-miR-6752-3p, hsa-miR-3118, hsa-miR-4744, hsa-miR-3157-5p, hsa-miR-6887-5p, hsa-miR-219b-3p, hsa-miR-6873-5p,
hsa-miR-6851-3p, hsa-miR-6736-5p, hsa-miR-424-3p, hsa-miR-4469, hsa-miR-6814-5p, hsa-miR-19b-1-5p, hsa-miR-4306, hsa-miR-539-3p, hsa-miR-4726-5p, hsa-miR-4272, hsa-miR-143-5p, hsa-miR-6515-3p, hsa-miR-92a-1-5p, hsa-miR-3122, hsa-miR-6074, hsa-miR-574-5p, hsa-miR-4507, hsa-miR-200c-3p, hsa-miR-3125, hsa-miR-5590-3p, hsa-miR-873-5p, hsa-miR-29a-5p, hsa-miR-6762-5p, hsa-miR-5001-5p, hsa-miR-6860,
hsa-miR-339-5p, hsa-miR-4776-3p, hsa-miR-4755-5p, hsa-miR-181a-2-3p, hsa-miR-139-5p, hsa-miR-4793-3p, hsa-miR-3182, hsa-miR-508-3p, hsa-miR-181d-5p, hsa-miR-204-5p, hsa-miR-4277, hsa-miR-5009-3p, hsa-miR-1296-3p, hsa-miR-146a-5p, hsa-miR-4291, hsa-miR-3065-5p, hsa-miR-1262, hsa-miR-197-5p, hsa-miR-616-5p, hsa-miR-4423-5p, hsa-miR-6804-5p, hsa-miR-7973, hsa-miR-5001-3p, hsa-miR-4716-5p, hsa-miR-6072,
hsa-miR-7113-5p, hsa-miR-214-5p, hsa-miR-7851-3p, hsa-miR-127-3p, hsa-miR-4643, hsa-miR-297, hsa-miR-3174, hsa-miR-5004-5p, hsa-miR-4460, hsa-miR-3164, hsa-miR-193b-3p, hsa-let-7a-5p, hsa-miR-5002-5p, hsa-miR-486-5p, hsa-miR-510-5p, hsa-miR-548x-5p, hsa-miR-498-5p, hsa-miR-3170, hsa-miR-34a-3p, hsa-miR-31-5p, hsa-miR-122b-5p, hsa-miR-2114-3p, hsa-miR-26b-5p, hsa-miR-4659b-5p, hsa-miR-6750-3p,
hsa-miR-6791-5p, hsa-miR-6855-3p, hsa-miR-6864-3p, hsa-miR-623, hsa-miR-3191-3p, hsa-miR-2392, hsa-miR-6838-5p, hsa-miR-3529-3p, hsa-miR-762, hsa-miR-4531, hsa-miR-1180-5p, hsa-miR-6773-5p, hsa-miR-6844, hsa-miR-6741-3p, hsa-miR-6859-5p, hsa-miR-5581-5p, hsa-miR-3149, hsa-miR-4284, hsa-miR-3160-3p, hsa-miR-195-3p, hsa-miR-4733-3p, hsa-miR-628-5p, hsa-miR-23c, hsa-miR-29c-3p, hsa-miR-3121-5p,
hsa-miR-125a-5p, hsa-miR-3934-5p, hsa-miR-6778-5p, hsa-miR-6757-5p, hsa-miR-513c-5p, hsa-miR-211-3p, hsa-miR-6837-5p, hsa-miR-30c-1-3p, hsa-miR-6516-3p, hsa-miR-4476, hsa-miR-197-3p, hsa-miR-124-3p, hsa-miR-21-5p, hsa-miR-4681, hsa-miR-4755-3p, hsa-miR-5196-5p, hsa-miR-222-5p, hsa-miR-4766-3p, hsa-miR-190a-3p, hsa-miR-4691-5p, hsa-miR-1323, hsa-miR-6861-5p, hsa-miR-4723-5p, hsa-miR-4760-5p, hsa-miR-1302,
hsa-miR-504-5p, hsa-miR-6834-3p, hsa-miR-6739-3p, hsa-miR-3678-3p, hsa-miR-4787-5p, hsa-miR-487a-5p, hsa-miR-646, hsa-miR-548v, hsa-miR-3196, hsa-miR-1249-5p, hsa-miR-490-3p, hsa-miR-3620-5p, hsa-miR-7159-3p, hsa-miR-93-5p, hsa-miR-7843-5p, hsa-miR-7-5p, hsa-miR-1248, hsa-miR-450a-1-3p, hsa-miR-138-5p, hsa-miR-200b-3p, hsa-miR-4516, hsa-miR-6769a-3p, hsa-miR-380-3p, hsa-miR-769-5p, hsa-miR-519a-5p,
hsa-miR-4432, hsa-miR-548aj-5p, hsa-miR-3161, hsa-miR-6735-3p, hsa-miR-4722-3p, hsa-miR-558, hsa-miR-640, hsa-miR-7158-3p, hsa-miR-518e-5p, hsa-miR-30c-2-3p, hsa-miR-4422, hsa-miR-4648, hsa-miR-3916, hsa-miR-6833-3p, hsa-miR-27a-5p, hsa-miR-148a-5p, hsa-miR-4722-5p, hsa-miR-149-5p, hsa-miR-3922-3p, hsa-miR-4533, hsa-miR-6854-5p, hsa-miR-6829-5p, hsa-miR-580-5p, hsa-miR-4424, hsa-miR-5009-5p,
hsa-miR-6880-5p, hsa-miR-30d-5p, hsa-miR-939-5p, hsa-miR-6855-5p, hsa-miR-4708-3p, hsa-miR-6780a-3p, hsa-miR-4269, hsa-miR-342-5p, hsa-miR-564, hsa-miR-6758-5p, hsa-miR-219a-2-3p, hsa-miR-5583-3p, hsa-miR-545-3p, hsa-miR-4784, hsa-miR-3605-5p, hsa-miR-4638-3p, hsa-miR-6848-5p, hsa-miR-6720-5p, hsa-miR-4677-3p, hsa-miR-4780, hsa-miR-758-3p, hsa-miR-3918, hsa-miR-1343-3p, hsa-miR-6857-3p, hsa-miR-3137,
hsa-miR-3940-5p, hsa-miR-6512-3p, hsa-miR-6715a-3p, hsa-miR-24-3p, hsa-miR-4796-3p, hsa-miR-1260a, hsa-miR-548aw, hsa-miR-92a-2-5p, hsa-miR-3175, hsa-miR-132-5p, hsa-miR-652-3p, hsa-miR-661, hsa-miR-3165, hsa-miR-378a-3p, hsa-miR-3064-3p, hsa-miR-1206, hsa-miR-4325, hsa-miR-6511b-5p, hsa-miR-302e, hsa-miR-98-3p, hsa-miR-877-5p, hsa-miR-548p, hsa-miR-335-5p, hsa-miR-1224-3p, hsa-miR-3935,
hsa-miR-6817-5p, hsa-miR-4642, hsa-miR-4446-3p, hsa-miR-5699-3p, hsa-miR-4691-3p, hsa-miR-4712-3p, hsa-miR-3140-5p, hsa-miR-152-3p, hsa-miR-4482-3p, hsa-miR-3132, hsa-miR-210-3p, hsa-miR-3200-3p, hsa-miR-455-3p, hsa-miR-6859-3p, hsa-miR-6516-5p, hsa-miR-3180-3p, hsa-miR-4680-3p, hsa-miR-3922-5p, hsa-miR-6853-3p, hsa-miR-342-3p, hsa-miR-4257, hsa-miR-4715-3p, hsa-miR-3127-5p, hsa-miR-5690, hsa-miR-548aj-3p,
hsa-miR-6165, hsa-miR-6733-5p, hsa-miR-6776-3p, hsa-miR-4638-5p, hsa-miR-4302, hsa-miR-4676-3p, hsa-miR-140-5p, hsa-miR-658, hsa-miR-5702, hsa-miR-3126-5p, hsa-miR-6885-5p, hsa-miR-7-2-3p, hsa-miR-4500, hsa-miR-944, hsa-miR-8055, hsa-miR-603, hsa-miR-4506, hsa-miR-575, hsa-miR-8064, hsa-miR-615-5p, hsa-miR-507, hsa-miR-373-3p, hsa-miR-5006-3p, hsa-miR-454-3p, hsa-miR-5003-5p,
hsa-miR-145-5p, hsa-miR-4524a-3p, hsa-miR-8058, hsa-miR-3616-3p, hsa-miR-6129, hsa-miR-8072, hsa-miR-4720-3p, hsa-miR-519a-3p, hsa-miR-4650-5p, hsa-miR-421, hsa-miR-769-3p, hsa-miR-6879-3p, hsa-miR-6818-3p, hsa-miR-590-3p, hsa-miR-4727-3p, hsa-miR-4651, hsa-miR-4772-3p, hsa-miR-942-5p, hsa-miR-34a-5p, hsa-miR-3667-5p, hsa-miR-6801-3p, hsa-miR-515-5p, hsa-miR-516b-3p, hsa-miR-891a-5p, hsa-miR-3620-3p,
hsa-miR-181a-3p, hsa-miR-892c-5p, hsa-miR-5186, hsa-miR-4328, hsa-miR-6764-5p, hsa-miR-92b-5p, hsa-miR-6715b-5p, hsa-miR-6746-5p, hsa-miR-6799-5p, hsa-miR-6792-3p, hsa-miR-4481, hsa-miR-3679-5p, hsa-miR-1301-3p, hsa-miR-4316, hsa-miR-6753-3p, hsa-miR-6747-5p, hsa-miR-3189-5p, hsa-miR-520a-3p, hsa-miR-6846-3p, hsa-miR-4539, hsa-miR-548an, hsa-miR-142-3p, hsa-miR-424-5p, hsa-miR-4513, hsa-miR-3173-5p,
hsa-miR-130a-5p, hsa-miR-20a-5p, hsa-miR-1205, hsa-miR-1278, hsa-miR-6842-3p, hsa-miR-412-3p, hsa-miR-5580-3p, hsa-miR-4452, hsa-miR-6846-5p, hsa-miR-4797-5p, hsa-miR-6805-3p, hsa-miR-1257, hsa-miR-6833-5p, hsa-miR-28-5p, hsa-miR-4486, hsa-miR-96-5p, hsa-miR-6511a-3p, hsa-miR-6881-3p, hsa-miR-519d-3p, hsa-miR-496, hsa-miR-22-5p, hsa-miR-6771-5p, hsa-miR-363-3p, hsa-miR-3975, hsa-miR-4747-5p,
hsa-miR-1825, hsa-miR-6780a-5p, hsa-miR-328-5p, hsa-miR-4777-3p, hsa-miR-138-2-3p, hsa-miR-6501-3p, hsa-miR-6878-5p, hsa-miR-5089-5p, hsa-miR-3960, hsa-miR-7154-3p, hsa-miR-4710, hsa-miR-6077, hsa-miR-208b-5p, hsa-miR-7160-5p, hsa-miR-1236-3p, hsa-miR-3139, hsa-miR-6507-3p, hsa-miR-4795-3p, hsa-miR-2682-3p, hsa-miR-4746-3p, hsa-miR-620, hsa-miR-2861, hsa-miR-345-3p, hsa-miR-1343-5p, hsa-miR-6803-5p,
hsa-miR-6877-5p, hsa-miR-4633-3p, hsa-miR-3664-3p, hsa-let-7b-5p, hsa-miR-182-5p, hsa-miR-1296-5p, hsa-miR-1275, hsa-miR-142-5p, hsa-miR-6852-5p, hsa-miR-376a-3p, hsa-miR-3909, hsa-miR-1207-3p, hsa-miR-3689a-3p, hsa-miR-619-5p, hsa-miR-6818-5p, hsa-miR-6728-5p, hsa-miR-26a-5p, hsa-miR-6721-5p, hsa-miR-140-3p, hsa-miR-4295, hsa-miR-330-3p, hsa-miR-1226-5p, hsa-miR-4677-5p, hsa-miR-6730-5p, hsa-miR-127-5p,
hsa-miR-4259, hsa-miR-761, hsa-miR-410-3p, hsa-miR-6781-3p, hsa-miR-939-3p, hsa-miR-190a-5p, hsa-miR-19b-2-5p, hsa-miR-6884-5p, hsa-miR-221-3p, hsa-miR-3074-5p, hsa-miR-486-3p, hsa-miR-548g-5p, hsa-miR-377-5p, hsa-miR-520b-3p, hsa-miR-4741, hsa-miR-6752-5p, hsa-miR-663a, hsa-miR-4693-5p, hsa-miR-199b-3p, hsa-miR-15b-3p, hsa-miR-374b-5p, hsa-miR-23a-3p, hsa-miR-503-5p, hsa-miR-491-3p, hsa-miR-4456,
hsa-miR-7161-5p, hsa-miR-137-3p, hsa-miR-4311, hsa-miR-301b-5p, hsa-miR-4496, hsa-miR-211-5p, hsa-miR-3140-3p, hsa-miR-6874-5p, hsa-miR-6821-3p, hsa-let-7c-5p, hsa-miR-4756-5p, hsa-miR-1271-5p, hsa-miR-2115-3p, hsa-miR-450a-2-3p, hsa-miR-4698, hsa-miR-338-5p, hsa-miR-6073, hsa-miR-8066, hsa-miR-4689, hsa-miR-4709-3p, hsa-miR-4646-3p, hsa-miR-542-3p, hsa-miR-3690, hsa-miR-609, hsa-miR-4524b-3p,
hsa-miR-3910, hsa-miR-513a-3p, hsa-miR-3691-3p, hsa-miR-6849-3p, hsa-miR-5003-3p, hsa-miR-6736-3p, hsa-miR-4255, hsa-miR-6768-3p, hsa-miR-450b-3p, hsa-miR-6790-3p, hsa-miR-3180-5p, hsa-miR-6890-5p, hsa-miR-15a-5p, hsa-miR-548au-3p, hsa-miR-4697-5p, hsa-miR-133a-3p, hsa-miR-383-3p, hsa-miR-6825-5p, hsa-miR-4768-3p, hsa-miR-4280, hsa-miR-599, hsa-miR-212-5p, hsa-miR-7703, hsa-miR-6513-5p, hsa-miR-2355-3p,
hsa-miR-577, hsa-miR-509-3p, hsa-miR-6500-5p, hsa-miR-8078, hsa-miR-7111-5p, hsa-miR-6124, hsa-miR-4769-5p, hsa-miR-584-5p, hsa-miR-6820-3p, hsa-miR-4782-3p, hsa-miR-4731-3p, hsa-miR-668-5p, hsa-miR-3920, hsa-miR-5589-5p, hsa-miR-6134, hsa-miR-3121-3p, hsa-miR-4510, hsa-miR-548x-3p, hsa-miR-3942-3p, hsa-miR-506-5p, hsa-miR-561-3p, hsa-miR-3672, hsa-miR-6889-5p, hsa-miR-212-3p, hsa-miR-3944-5p,
hsa-miR-4482-5p, hsa-miR-6506-5p, hsa-miR-3128, hsa-miR-3692-3p, hsa-miR-378a-5p, hsa-miR-512-5p, hsa-miR-670-5p, hsa-miR-1304-5p, hsa-miR-4701-3p, hsa-miR-3156-3p, hsa-miR-1909-3p, hsa-miR-186-5p, hsa-miR-6862-3p, hsa-miR-582-3p, hsa-miR-607, hsa-miR-4434, hsa-miR-205-5p, hsa-miR-4664-5p, hsa-miR-133b, hsa-miR-8081, hsa-miR-4743-5p, hsa-miR-1252-5p, hsa-miR-1228-3p, hsa-miR-3621, hsa-miR-6089,
hsa-miR-4662a-5p, hsa-miR-3127-3p, hsa-miR-2682-5p, hsa-miR-1256, hsa-miR-6858-5p, hsa-miR-4740-3p, hsa-miR-3190-3p, hsa-miR-8485, hsa-miR-873-3p, hsa-miR-4439, hsa-miR-3191-5p, hsa-miR-2116-5p, hsa-miR-4652-5p, hsa-miR-1297, hsa-miR-4262, hsa-miR-320a-3p, hsa-miR-6810-3p, hsa-miR-1-3p, hsa-miR-181c-5p, hsa-miR-107, hsa-miR-7110-5p, hsa-miR-512-3p, hsa-miR-5692a, hsa-miR-1255b-2-3p, hsa-miR-216a-5p,
hsa-miR-29b-2-5p, hsa-miR-6756-3p, hsa-miR-6858-3p, hsa-miR-3622a-5p, hsa-miR-1238-3p, hsa-miR-5047, hsa-miR-296-3p, hsa-miR-3973, hsa-miR-5582-5p, hsa-miR-8063, hsa-miR-6768-5p, hsa-miR-374a-5p, hsa-miR-191-5p, hsa-miR-4529-5p, hsa-miR-4492, hsa-miR-548c-3p, hsa-miR-1183, hsa-miR-10b-5p, hsa-miR-4276, hsa-miR-30a-5p, hsa-miR-544a, hsa-miR-484, hsa-miR-429, hsa-miR-5692c, hsa-miR-301a-5p,
hsa-miR-504-3p, hsa-miR-4694-5p, hsa-miR-624-5p, hsa-miR-550b-2-5p, hsa-miR-4714-3p, hsa-miR-6715b-3p, hsa-miR-3929, hsa-miR-6501-5p, hsa-miR-513c-3p, hsa-miR-3150a-3p, hsa-miR-654-5p, hsa-miR-29b-3p, hsa-miR-6852-3p, hsa-miR-4308, hsa-miR-6875-5p, hsa-miR-3927-3p, hsa-miR-7978, hsa-miR-6756-5p, hsa-miR-647, hsa-miR-128-3p, hsa-miR-6772-5p, hsa-miR-200a-3p, hsa-miR-3689c, hsa-miR-3938, hsa-miR-6823-3p,
hsa-miR-548ah-3p, hsa-miR-516b-5p, hsa-miR-203b-5p, hsa-miR-3941, hsa-miR-6511a-5p, hsa-miR-6811-5p, hsa-miR-589-5p, hsa-miR-3913-5p, hsa-miR-381-3p, hsa-miR-7114-3p, hsa-miR-376a-2-5p, hsa-miR-3158-5p, hsa-miR-1914-5p, hsa-miR-497-3p, hsa-miR-6779-3p, hsa-miR-765, hsa-miR-708-5p, hsa-miR-376b-5p, hsa-miR-5585-3p, hsa-miR-1470, hsa-miR-548e-5p, hsa-miR-6734-5p, hsa-miR-4640-5p, hsa-miR-3921, hsa-miR-638,
hsa-miR-4436a, hsa-miR-8085, hsa-miR-205-3p, hsa-miR-4268, hsa-miR-6762-3p, hsa-miR-501-3p, hsa-miR-6766-3p, hsa-miR-25-5p, hsa-miR-4644, hsa-miR-17-3p, hsa-miR-149-3p, hsa-miR-519b-3p, hsa-miR-4767, hsa-miR-3123, hsa-miR-129-5p, hsa-miR-764, hsa-miR-6867-5p, hsa-miR-92b-3p, hsa-miR-6809-5p, hsa-miR-3934-3p, hsa-miR-5703, hsa-miR-3919, hsa-miR-1291, hsa-miR-4270, hsa-miR-6083,
hsa-miR-4683, hsa-miR-302b-3p, hsa-miR-6839-5p, hsa-miR-7845-5p, hsa-miR-520g-5p, hsa-miR-4736, hsa-miR-5582-3p, hsa-miR-6801-5p, hsa-miR-1251-5p, hsa-miR-101-3p, hsa-miR-1227-3p, hsa-miR-4509, hsa-miR-1247-3p, hsa-miR-766-3p, hsa-miR-6777-5p, hsa-miR-6783-3p, hsa-miR-19a-5p, hsa-miR-3685, hsa-miR-670-3p, hsa-miR-6868-3p, hsa-miR-5685, hsa-miR-877-3p, hsa-miR-223-5p, hsa-miR-4768-5p, hsa-miR-6727-3p,
hsa-miR-101-5p, hsa-miR-27b-5p, hsa-miR-373-5p, hsa-miR-4428, hsa-miR-7854-3p, hsa-miR-4696, hsa-miR-7158-5p, hsa-miR-100-5p, hsa-miR-3144-5p, hsa-miR-1260b, hsa-miR-7111-3p, hsa-miR-6766-5p, hsa-miR-4666a-3p, hsa-miR-624-3p, hsa-miR-4438, hsa-miR-6747-3p, hsa-miR-194-3p, hsa-let-7b-3p, hsa-miR-3150b-3p, hsa-miR-6787-5p, hsa-miR-92a-3p, hsa-miR-890, hsa-miR-30d-3p, hsa-miR-218-5p, hsa-miR-4319,
hsa-miR-1237-5p, hsa-miR-219a-1-3p, hsa-miR-302a-5p, hsa-miR-3908, hsa-miR-30a-3p, hsa-miR-6742-3p, hsa-miR-6809-3p, hsa-miR-3614-5p, hsa-miR-191-3p, hsa-miR-519c-3p, hsa-miR-6856-3p, hsa-miR-597-5p, hsa-miR-6740-3p, hsa-miR-3192-3p, hsa-miR-1269a, hsa-miR-3606-3p, hsa-miR-3166, hsa-miR-6835-3p, hsa-miR-3622a-3p, hsa-miR-542-5p, hsa-miR-7106-5p, hsa-miR-4782-5p, hsa-miR-214-3p, hsa-miR-98-5p, hsa-miR-6851-5p,
hsa-miR-6132, hsa-miR-659-3p, hsa-miR-4292, hsa-miR-6847-5p, hsa-miR-196a-3p, hsa-miR-6772-3p, hsa-miR-4731-5p, hsa-miR-4487, hsa-miR-5683, hsa-miR-922, hsa-miR-6811-3p, hsa-miR-219a-5p, hsa-miR-7107-3p, hsa-miR-580-3p, hsa-miR-4668-5p, hsa-miR-3612, hsa-miR-744-3p, hsa-miR-3928-3p, hsa-miR-3159, hsa-miR-502-3p, hsa-miR-3666, hsa-miR-3136-5p, hsa-miR-23b-3p, hsa-miR-6504-3p
